GSTO1 (Homo sapiens): relations recorded in curated interaction databases

GSTO1 interacts with ACO2 (BioGRID) [PMID 31536960]; ACSF2 (BioGRID) [PMID 31536960]; ACTB (BioGRID) [PMID 31536960]; ALDH7A1 (BioGRID) [PMID 31536960]; ANXA5 (BioGRID) [PMID 31536960]; APP (BioGRID) [PMID 21832049]; ATOX1 (BioGRID) [PMID 35831314]; ATP5PF (BioGRID) [PMID 26344197]; AURKA (BioGRID) [PMID 32989298]; BAG3 (BioGRID) [PMID 23824909]; BAP1 (BioGRID) [PMID 35446349]; C11orf54 (BioGRID) [PMID 26344197]; CA13 (BioGRID) [PMID 35831314]; CAPN1 (BioGRID) [PMID 26344197]; CAPN9 (BioGRID) [PMID 26344197]; CCNF (BioGRID) [PMID 36114006]; CCS (BioGRID) [PMID 31536960]; CEP126 (IntAct/BioGRID) [PMID 16169070]; CFTR (IntAct) [PMID 35156780]; CPNE7 (BioGRID) [PMID 33961781]; DOCK10 (BioGRID) [PMID 31536960]; DUT (BioGRID) [PMID 26344197]; E2F1 (BIND) [PMID 12808131]; ECH1 (BioGRID) [PMID 26344197]; EEF1G (IntAct/BioGRID) [PMID 16169070].
GSTO1 interacts with ETFA (BioGRID) [PMID 31536960]; ETHE1 (BioGRID) [PMID 31536960]; FDX2 (BioGRID) [PMID 31536960]; FGR (IntAct/BioGRID) [PMID 31980649]; FKBP1B (BioGRID) [PMID 26344197]; FKBP7 (BioGRID) [PMID 26344197]; FN1 (IntAct/BioGRID) [PMID 19738201]; GATD3 (BioGRID) [PMID 35831314]; GCSH (BioGRID) [PMID 31536960]; GMPS (BioGRID) [PMID 31536960]; GSTA4 (BioGRID) [PMID 26344197]; GSTO2 (BioGRID) [PMID 33961781]; GSTP1 (BioGRID) [PMID 31536960]; GSTT1 (BioGRID) [PMID 22939629]; H3C1 (BioGRID) [PMID 19567704]; H3C10 (BioGRID) [PMID 19567704]; H3C11 (BioGRID) [PMID 19567704]; H3C12 (BioGRID) [PMID 19567704]; H3C2 (BioGRID) [PMID 19567704]; H3C3 (BioGRID) [PMID 19567704]; H3C4 (BioGRID) [PMID 19567704]; H3C6 (BioGRID) [PMID 19567704]; H3C7 (BioGRID) [PMID 19567704]; H3C8 (BioGRID) [PMID 19567704]; HEBP1 (BioGRID) [PMID 31536960].
GSTO1 interacts with HINT2 (BioGRID) [PMID 31536960]; HMGCL (BioGRID) [PMID 35831314]; HNF4A (BIND) [PMID 14988562]; HSPB1 (IntAct/BioGRID) [PMID 25277244]; HSPE1 (BioGRID) [PMID 26344197]; KAT5 (IntAct/BioGRID) [PMID 16169070]; LDHA (BioGRID) [PMID 26344197]; LRRK2 (BioGRID) [PMID 31046837]; LYPLA2 (BioGRID) [PMID 26344197]; MAX (BIND) [PMID 12808131]; MDH1 (BioGRID) [PMID 35831314]; MED20 (IntAct/BioGRID) [PMID 25281560]; MYC (BIND) [PMID 12808131]; NAXE (BioGRID) [PMID 31536960]; NIT2 (BioGRID) [PMID 31536960]; NR2C2 (BioGRID) [PMID 30463901]; NTRK1 (BioGRID) [PMID 25921289]; NUDT9 (BioGRID) [PMID 26344197, 31536960]; P4HB (BioGRID) [PMID 26344197]; PCK2 (BioGRID) [PMID 31536960]; PGD (BioGRID) [PMID 31536960]; PGM1 (BioGRID) [PMID 31536960]; PMPCA (BioGRID) [PMID 31536960]; PMPCB (BioGRID) [PMID 31536960]; POGLUT3 (BioGRID) [PMID 31536960].
GSTO1 interacts with PPA1 (BioGRID) [PMID 31536960]; PPIL1 (BioGRID) [PMID 35831314]; PPME1 (BioGRID) [PMID 26499835]; PRDX6 (BioGRID) [PMID 26344197]; PYURF (BioGRID) [PMID 31536960]; RBM48 (IntAct/BioGRID) [PMID 16169070]; SERPINB5 (BioGRID) [PMID 16049007]; SETDB1 (IntAct/BioGRID) [PMID 16169070]; SH2D3C (IntAct/BioGRID) [PMID 31980649]; SOD1 (BioGRID) [PMID 31536960]; SUCLG1 (BioGRID) [PMID 31536960]; SUCLG2 (BioGRID) [PMID 31536960]; TAF1 (BIND) [PMID 12808131]; TAGLN (BioGRID) [PMID 26344197]; TAGLN2 (BioGRID) [PMID 26344197, 35831314]; TAGLN3 (BioGRID) [PMID 26344197]; TENT5C (BioGRID) [PMID 32963011]; TIGAR (BioGRID) [PMID 35831314]; TNFAIP3 (BioGRID) [PMID 36129143]; TP53 (IntAct/BioGRID) [PMID 34591612]; TPI1 (BioGRID) [PMID 31536960]; TRAF3 (BioGRID) [PMID 34745083]; TRAF6 (IntAct) [PMID 17353931]; TRIM24 (IntAct/BioGRID) [PMID 24981860]; TRIM67 (BioGRID) [PMID 36215168].
GSTO1 interacts with TXN (BioGRID) [PMID 26344197]; TXNL1 (BioGRID) [PMID 31536960]; UBA5 (IntAct/BioGRID) [PMID 20562859]; UQCRFS1 (BioGRID) [PMID 26344197]; VCP (BioGRID) [PMID 35562734]; YTHDC2 (BioGRID) [PMID 26344197]; ZDHHC5 (IntAct) [PMID 31402609]; ZRANB1 (BioGRID) [PMID 35944360].